microRNA set: GO0021987 cerebral cortex development
Species: Mus musculus
Database: miEAA, miRWalk GO mature

microRNAs (27):
mmu-miR-149-5p, mmu-miR-128-3p, mmu-miR-301b-3p, mmu-miR-17-5p, mmu-miR-541-5p, mmu-miR-15a-5p, mmu-miR-34b-5p, mmu-miR-103-3p, mmu-miR-136-5p, mmu-miR-425-5p, mmu-miR-7b-5p, mmu-miR-124-3p, mmu-miR-219a-5p, mmu-miR-758-3p, mmu-miR-137-3p, mmu-miR-362-5p, mmu-miR-223-3p, mmu-miR-134-5p, mmu-miR-9-5p, mmu-miR-24-3p, mmu-let-7b-5p, mmu-miR-190a-5p, mmu-miR-181a-5p, mmu-miR-340-5p, mmu-miR-26a-5p,
mmu-miR-324-3p, mmu-miR-19b-3p
